# ADAMTS19

Organism: Homo sapiens
Source: Enrichr library Enrichr Submissions TF-Gene Coocurrence
Set type: genes that most often occur with a transcription factor in gene lists submitted by users
Resource: http://amp.pharm.mssm.edu/Enrichr

Genes (299):
ADAM12, ADAMTS1, ADAMTS17, ADAMTS18, ADAMTS3, ADAMTS5, ADAMTS9, ADCY2, ADGRB3, ADGRL3, ADGRV1, ADM, AFF3, ALDH1A2, ALPL, ANGPT1, ANK1, ANK3, ANKS1B, ANO5, ARHGAP42, ATRNL1, AURKB, AUTS2, BAMBI,
BCL11A, BHLHE40, BIRC5, BMP4, BMP7, BMPER, BNC2, CA2, CACHD1, CACNA1A, CACNA1C, CACNA1H, CACNA2D1, CACNA2D3, CACNB2, CADM1, CADPS, CADPS2, CCN2, CCND2, CD44, CDH11, CDH19, CDH2, CDH3,
CDH4, CDH6, CELF2, CELSR1, CENPF, CGNL1, CHD6, CHEK2, CHRM3, CLSTN2, CNTN1, CNTN4, CNTNAP2, COBL, COCH, COL11A1, COL12A1, COL14A1, COL1A1, COL1A2, COL2A1, COL5A1, COL6A3, CRABP1, CRABP2,
CSMD1, CSMD3, CTNNA2, CTNND2, CTTNBP2, CXCL10, CXCL12, CXCR4, CYP1B1, CYP26A1, DACH1, DCLK1, DDR2, DIO2, DLC1, DLG2, DLK1, DPYSL2, DPYSL5, DSCAM, DSP, EDIL3, EDNRB, EFEMP1, EFNA5,
EGFLAM, EGFR, EGR1, EGR2, ENPP2, EPHA3, EPHA7, EPHB1, ERBB4, ESRRG, EYA1, FAT3, FAT4, FBLN2, FBN1, FBN2, FGF12, FGF13, FGFR1, FGFR2, FHOD3, FLNC, FLRT2, FLT1, FMO4,
FN1, FOS, FRAS1, FREM1, FREM2, FRZB, FST, FZD9, GABRB3, GATA3, GFRA1, GHR, GJA1, GPC3, GPC4, GPM6A, GRB14, GREB1, GRIK2, HEY2, HMCN1, HOOK1, HOOK2, HS6ST2, IGF2,
IGFBP2, IGFBP3, IGFBP5, ISL1, ITGA9, KCND2, KCNJ3, KCNK2, KCNMA1, KCNN2, KDR, KIF1A, KIF26B, KIF5C, KIT, KRT18, LAMA1, LAMA2, LEF1, LGALS12, LGALSL, LHFPL3, LIN28B, LOXL2, LPAR1,
LPL, LRFN5, LRIG1, LRP1B, LRP2, LRRN1, LTBP1, MECOM, MED12L, MEIS2, MEST, MFAP4, MLF2, MME, MMP16, MOXD1, MPPED2, MRTFA, MYB, MYCN, MYO5B, NCAM2, NCOA3, NEGR1, NELL2,
NPNT, NPR3, NPTX2, NRCAM, NRK, NRXN1, NRXN3, NTRK2, OBSCN, OSER1, PARM1, PCDH10, PCDH15, PCDH7, PCDHB16, PCSK5, PDE3A, PDE4D, PDE5A, PDGFRA, PDZD2, PIEZO2, PITX2, PLXDC2, PLXNA4,
PMEL, POLR2D, PREX2, PRG2, PRKG1, PROM1, PTP4A3, PTPRD, PTPRZ1, PXDN, RASL11B, RBFOX1, RELN, RET, RIMS2, ROBO1, ROBO2, ROR2, RUNX1T1, RYR2, SDK1, SEMA3C, SEMA3E, SEMA5A, SEMA6A,
SEMA6D, SERPINB8, SFRP1, SFRP2, SHANK2, SHISA2, SHISA3, SLC16A9, SLC24A3, SLC35F1, SLC39A8, SLC4A4, SLC6A2, SLC7A2, SLIT2, SLIT3, SMIM29, SORBS2, SORCS1, SORCS3, SOX11, SOX2, SOX9, SPOCK1, SPON1,
SPP1, SULF1, SULF2, SYT1, TENM2, TENM4, TET1, TGFB2, TGFBI, THBS1, TINAGL1, TNC, TOX3, TRHDE, TTN, UNC5D, VASH2, VAT1L, VAV3, VCAN, VSIG2, WNT5A, ZFPM2, ZMAT4
